Gene list: hnf1a
Organism: Homo sapiens
Source: Harmonizome dataset GeneRIF Biological Term Annotations
Set type: biological term
Association: gene-biological term associations from literature-supported statements describing functions of genes
Measurement: association by literature curation
HNF1 homeobox A. The protein encoded by this gene is a transcription factor required for the expression of several liver-specific genes. The encoded protein functions as a homodimer and binds to the inverted palindrome 5'-GTTAATNATTAAC-3'. Defects in this gene are a cause of maturity onset diabetes of the young type 3 (MODY3) and also can result in the appearance of hepatic adenomas. Alternative splicing results in multiple transcript variants encoding different isoforms. [provided by RefSeq, Apr 2015] (NCBI Entrez Gene Database, 6927)

Genes (10):
CRP, HNF1B, CSF3, GCK, PSMD3, IL6ST, CTNNB1, HNF4A, HNF1A, REG1A
